Otospermophilus variegatus: curated Gene Ontology annotations
Source: UniProt-GOA
Evidence codes: ISS sequence or structural similarity

mitochondrial inner membrane (cellular component, GO:0005743)
- MT-CYB (Cytochrome b): located in, ISS
